L-ascorbate:sodium symporter activity
Drosophila melanogaster, Gene Ontology annotations

Enables the transfer of a solute or solutes from one side of a membrane to the other according to the reaction: L-ascorbate(out) + Na+(out) = L-ascorbate(in) + Na+(in).

Identifier: GO:0008520
Parent terms: is a organic acid:sodium symporter activity; is a carbohydrate:monoatomic cation symporter activity; is a monosaccharide transmembrane transporter activity; is a carboxylic acid transmembrane transporter activity
Aspect: molecular function
Evidence codes: ISS sequence or structural similarity

Genes annotated directly (1):
- CG6293 (uncharacterized protein): enables, ISS
